Organism: Homo sapiens
Source: miEAA, NPInter mature

microRNAs (10):
- hsa-miR-146b-5p
- hsa-miR-10a-3p
- hsa-miR-146a-3p
- hsa-miR-320b
- hsa-miR-10b-3p
- hsa-miR-320c
- hsa-miR-143-3p
- hsa-miR-320d
- hsa-miR-340-5p
- hsa-miR-7-2-3p

microRNA set: NONHSAG049193
